# syndromic X-linked intellectual disability Turner type

Organism: Caenorhabditis elegans
Source: Alliance of Genome Resources disease annotations
Evidence codes: IEA electronic annotation

A syndromic X-linked intellectual disability characterized by moderate to severe intellectual deficit in boys and moderate intellectual deficit in girls, macrocephaly, and holoprosencephaly present in some cases that has material basis in mutation in the HUWE1 gene on chromosome Xp11.22.

Associated genes (1):
- eel-1 (HECT-type E3 ubiquitin transferase): implicated via orthology, IEA based on HUWE1 (Hsa)

Identifier: DOID:0060811
Synonyms: Brooks-Wisniewski-Brown syndrome; HUWE1-related condition; JMS; Juberg-Marsidi mental retardation syndrome; Juberg-Marsidi syndrome; mental retardation and macrocephaly syndrome
Parent terms: is a syndromic X-linked intellectual disability; is a X-linked recessive disease; is a syndrome; is a Facies; is a Macrocephaly; is a Growth Disorders; is a Muscle Spasticity
